# PD182365

Organism: Homo sapiens
Source: Probes & Drugs

Targets (5):
- CHRNB2 (cholinergic receptor nicotinic beta 2 subunit): biochemical pActivity 7.82
- CHRNA3 (cholinergic receptor nicotinic alpha 3 subunit): biochemical pActivity 5.7
- CHRNB4 (cholinergic receptor nicotinic beta 4 subunit): biochemical pActivity 6.4
- CHRNA4 (cholinergic receptor nicotinic alpha 4 subunit): biochemical pActivity 7.82
- CHRNA2 (cholinergic receptor nicotinic alpha 2 subunit): biochemical pActivity 5.92
